Organism: Homo sapiens
Source: Probes & Drugs

Targets (4):
- ALDH1A1 (aldehyde dehydrogenase 1 family member A1): biochemical pActivity 4.6
- HSD17B10 (hydroxysteroid 17-beta dehydrogenase 10): biochemical pActivity 4.8
- MAPT (microtubule associated protein tau): biochemical pActivity 4.55
- NPSR1 (neuropeptide S receptor 1): biochemical pActivity 5.0

Compound: ML024 Analog
